microRNA set: chloride channel activity
Species: Mus musculus
Database: miEAA, miRPathDB GO Molecular function mature

microRNAs (8):
mmu-miR-582-5p, mmu-miR-152-3p, mmu-miR-7a-5p, mmu-miR-148b-3p, mmu-miR-1933-3p, mmu-miR-1960, mmu-miR-148a-3p, mmu-miR-1927
